Effects of Botulinum toxin Homo sapiens d236ff84-6191-11e5-8ac5-06603eb7f303
Homo sapiens, Enrichr library NCI-Nature 2016

Set type: genes taking part in a curated pathway
Resource: https://www.ndexbio.org/index.html#/networkset/7bc65b82-2a2f-11ed-ac45-0ac135e8bacf

Genes (9):
- SYT1 (synaptotagmin 1)
- RAB3GAP2 (RAB3 GTPase activating non-catalytic protein subunit 2)
- STX1A (syntaxin 1A)
- RIMS1 (regulating synaptic membrane exocytosis 1)
- UNC13B (unc-13 homolog B)
- VAMP2 (vesicle associated membrane protein 2)
- CHRNA1 (cholinergic receptor nicotinic alpha 1 subunit)
- SNAP25 (synaptosome associated protein 25)
- STXBP1 (syntaxin binding protein 1)
